Organism: Rattus norvegicus
Source: Alliance of Genome Resources disease annotations
Evidence codes: IEA electronic annotation

Associated genes (1):
- Hnrnph2 (heterogeneous nuclear ribonucleoprotein H2): implicated via orthology, IEA based on HNRNPH2 (Hsa), Hnrnph2 (Mmu)

Disease: syndromic X-linked intellectual developmental disorder Bain type
A syndromic X-linked syndromic intellectual disability characterized by delayed psychomotor development, impaired intellectual development with behavioral abnormalities, and musculoskeletal and growth abnormalities that has material basis in heterozygous mutation in the HNRNPH2 gene on chromosome Xq22.1.
Identifier: DOID:0070538
Synonyms: Bain type of X-linked syndromic mental retardation; HNRNPH2-related neurodevelopmental disorder; HNRNPH2-RNDD; INTELLECTUAL DISABILITY, X-LINKED, SYNDROMIC, BAIN TYPE; Mental Retardation, X-linked, Syndrome, Bain Type; MRXSB
Parent terms: is a syndromic X-linked intellectual disability
